regulation of mitotic spindle organization
Arabidopsis thaliana, Gene Ontology annotations

Any process that modulates the rate, frequency or extent of the assembly, arrangement of constituent parts, or disassembly of the microtubule spindle during a mitotic cell cycle.

Identifier: GO:0060236
Synonyms: regulation of mitotic spindle organisation
Parent terms: is a regulation of spindle organization
Regulates: regulates mitotic spindle organization
Child terms with annotated genes: regulation of mitotic spindle assembly (1)
Aspect: biological process
Evidence codes: IBA biological aspect of ancestor; IEA electronic annotation; IMP mutant phenotype

Genes annotated directly (2):
- NEDD1 (Transducin/WD40 repeat-like superfamily protein): acts upstream of or within, IMP PMID:19383896 | involved in, IBA
- TPX2: involved in, IMP PMID:18941054; IEA

Genes annotated directly: involved in, IEA (8):
- AT4G11990 (Cell cycle regulated microtubule associated protein)
- AT5G44270 (TPX2 (targeting protein for Xklp2) protein family)
- AT5G37478 (TPX2 (targeting protein for Xklp2) protein family)
- AT5G07170 (Cell cycle regulated microtubule associated protein)
- AT3G01015 (TPX2 (targeting protein for Xklp2) protein family)
- AT5G15510 (TPX2 (targeting protein for Xklp2) protein family)
- AT5G62240 (Cell cycle regulated microtubule associated protein)
- AT4G22860 (Cell cycle regulated microtubule associated protein)

Further genes annotated to more specific terms (1):
AT2G04845
